Organism: Xenopus tropicalis
Source: Gene Ontology annotations
Aspect: biological process
Evidence codes: ISS sequence or structural similarity

Genes annotated directly (1):
- tmem182 (transmembrane protein 182): acts upstream of or within, ISS

GO term: myotube cell development involved in skeletal muscle regeneration
The process aimed at the progression of a myotube cell over time, from initial commitment of the cell to a specific fate, to the fully functional differentiated cell. This occurs as part of the process of skeletal muscle regeneration. Myotubes are multinucleated cells that are formed when proliferating myoblasts exit the cell cycle, differentiate and fuse.
Identifier: GO:0014906
Parent terms: is a myotube cell development; part of myotube differentiation involved in skeletal muscle regeneration
